ZNF879 (zinc finger protein 879)
Homo sapiens, ChEA3 tissue library, muscle

Content: genes co-expressed with the factor in samples of this tissue

Co-expressed genes (300):
NUDT12, ZNF420, ZNF658, ZNF181, PDIK1L, GIN1, ZBED8L, PEX2, TTC33, TEFM, KRR1, ZNF491, IBTK, CEP70, ZNF25, CRBN, HELQ, TXNL1, NEDD1, ZNF790, ZNF112, SLC25A46, DNAJC27, ZNF566, DCUN1D1,
KLHDC1, CCDC43, ZNF252P, TRAPPC11, COMMD3-BMI1, RNF13, ZNF438, DUSP19, MTRF1, RABL3, FAM185A, C8orf44-SGK3, ZNF658B, OXR1, THAP9, FBXL5, ZNF501, SPAST, ZFP62, OMA1, CAPZA2, CUL5, SEPSECS, AGGF1, ARMC8,
CBR4, ACBD5, MRPL19, ZFYVE9, ZNF79, GSTA9P, ZNF510, ZNF586, ZNF671, NAA30, ZBTB6, NMRK1, ATF1, DNAJA2, APPL1, SLU7, POLR2M, KRIT1, TEX56P, CRNKL1, BROX, RP5-1132H15.3, PPP4R3B, ZNF227, DNAJB5P1,
PTCD2, NT5C3A, STYX, TRGV10, FASTKD2, RFESD, RMP64, STEEP1, DPP8, TCAIM, ZNF615, SWT1, ZNF41, ZNF2, H2BP2, SDR16C5, TMCC1P1, LONRF2P2, IDE, RP11-589N15.1, RP1-261G23.4, CR1L, AC006427.2, RP11-347H15.2, AL358852.1,
GPBP1L1, RETN, SYNJ2BP, RBKS, OR7E148P, F9, URI1, MARK3P3, EXOC5P1, PEX11A, ASNSD1, PCMTD1P7, RP11-511I11.1, RB1CC1, MLH3, RP11-342F17.2, ZNF747, PRSS57, TLK2, P2RY12, RP5-874C20.8, PYROXD1, RP11-259P6.3, DDX59, TRMT1L,
ANKRD13C, TOMM70, PEX12, DNAJC24, VN2R19P, ZNF569, ZFP91, C9, RP11-1K3.1, P2RY13, ZNF17, MSGN1, CAPSL, SNX13, BNIP2, TRAPPC8, CDC37L1, LMBRD2, ZNF565, AC010522.1, USO1, ZSCAN31, HCFC2, IGIP, EBAG9,
RP11-567M21.3, XXBAC-BPG248L24.12, MIA2, ZC3H12C, CEP20, CTD-2213F21.1, AL356053.1, BIVM, TOGARAM1, THAP12P7, MORC3, CD80, FYTTD1, PLEKHF2, TRIM13, FBXO3, HBZ, RP11-318A15.7, SCRN3, ZFP3, PCMTD1, SOS2, SKIC3, AC018755.18, RPS3P7,
DBT, FBXO45, LYRM2, RWDD2B, PMS2P2, NCOA4, AKAP19, ELP3, RYKP1, ETFBKMT, RINT1, PLAA, MTREX, ISCA1, KLHL8, NR1D2, PTPN4, ZFP30, MRPS30, PRRG1, ZNF564, PTER, TRMT13, EPM2A, CNST,
PPM1A, CCDC7, ZNF132, SIX4, EXOC8, HBS1L, SPATA7, CUL2, ZNF502, USP25, FOXN2, FRMD7, RCHY1, ZCCHC4, SMIM21, PPP1CB, USP38, UFSP2, CCDC142, ABRAXAS2, MRPS28, RMDN1, SAMD8, ARHGEF33, ALKBH8,
PPP6C, SCGN, CUL3, MLH1, STAU2, KLHL27, RNF141, METTL15, CDC5L, FRMPD2B, ATMIN, FAABTP, RHOT1, ADGRE3, TSNAX, CDKAL1, ZNF253, SGCG, GFRAL, FERRY3, FBXO28, RP11-490K7.4, ZSCAN23, RBM14-RBM4, PCDHB4,
MRPL35, UBTFL11, CHM, SIM1, RP5-875O13.7, NUDT13, HOMEZ, UBE3A, KTN1, ZBTB44, AD000671.6, PLA2G7, ZNF543, MTERF3, SEPTIN7P3, NAA50, ENPP5, BMI1, FDXACB1, QRSL1, SAMD13, C2CD4B, ZFX, BKGD, VEZF1,
PPP1R16B, NUDT6, MTM1, TBC1D23, CTD-2349B8.1, ZNF680, CARS2, C2orf69, FBXL4, LRRC39, RP11-301M17.1, PPP3CC, VCPIP1, AP4S1, RP11-729L2.2, C3orf49, KIAA1143, PKIA, TRIM69, MSANTD4, ZNF197, C14orf39, RNF180, ARHGAP11B, ZNF776
